Organism: Rattus norvegicus
Source: Gene Ontology annotations
Aspect: biological process
Evidence codes: IEP expression pattern; IMP mutant phenotype

Genes annotated directly (5):
- Cftr (CF transmembrane conductance regulator): involved in, IEP PMID:14975182
- Eef2k (eukaryotic elongation factor-2 kinase): involved in, IEP PMID:12194824
- Hif1a (hypoxia inducible factor 1 subunit alpha): involved in, IEP PMID:18614764
- Mir499a (microRNA 499a): involved in, IEP PMID:21186368
- Pdcd10 (programmed cell death 10): involved in, IMP PMID:22482882

GO term: cellular response to anoxia
Any process that results in a change in state or activity of a cell (in terms of movement, secretion, enzyme production, gene expression, etc.) as a result of a stimulus indicating a decline in oxygen levels to trace amounts, <0.1%.
Identifier: GO:0071454
Synonyms: cellular response to anaerobic conditions; cellular response to anoxic stress
Parent terms: is a cellular response to stress; is a response to anoxia; is a cellular response to decreased oxygen levels
